POU4F1 (POU class 4 homeobox 1)
Homo sapiens, ChEA3 tissue library, retina

Content: genes co-expressed with the factor in samples of this tissue

Co-expressed genes (300):
INA REEP1 EOMES ELAVL3 SEPTIN3 MSTN RTN1 GNG2 FAM131B SHISA7 SMIM18 GABBR1 IRX2 STMN2 EBF3 MAPT JPH4 NCAN OLFM1 BARHL2 RIT2 NSG1 CRMP1 CPNE9 ATL1
RBPMS CHRNB3 RAB15 TMEM35A ATAT1 SYT13 FXYD7 RBPMS2 POU2F2 PKIA MLLT11 CELF5 CYRIA NALF2 NLGN3 EBF1 C14orf132 SCRT2 PSD2 KCNQ2 GDAP1L1 PIRT TUBA1A NMNAT2 SNCA
CACNG4 ISL1 TAC1 FKBP1B TMEM178A TFAP2D NOVA2 NKAIN1 GPR149 IGLON5 TMEM121B MAP6 RAB6B STMN1 DPYSL5 GAP43 SLC17A6 XPR1 DRP2 SEZ6L RFPL4B HCN3 FGFBP3 RP11-182J1.14 FSTL4
KIF5C CPNE4 CBLN2 MTND6P21 ZCCHC12 CCDC184 MTCYBP21 RBFOX2 NXF4 LRFN5 PRRT2 NEFM PGM2L1 GLRA2 CD200 PIP4K2B CNIH2 SBK1 CALM2 FXYD6 KIAA0408 MAGEE2 FAR2P2 DACH2 ZNF521
STMN4 RIMS3 PLEKHA6 CCER2 PAK5 DNMT3B ACTL6B CRABP1 HS3ST5 BMERB1 FERD3L CD24 WASF1 GDI1 P2RX3 CDH20 CNR1 KIF3C SCN2A FNDC5 CHRNA6 TMSB15A PPP1R14C STK32A CACNB1
SCUBE3 TUBBP5 CUX2 ADD2 SIX3 DPYSL3 FYN EPHB1 HMGCS1 RUSC1 ELAVL2 INPP5F TEX14BP PTPN5 GDPD2 KIF5A GPR173 ARHGAP33 LGALS8 LPAR2 GRIA2 PNMA3 TP53I11 GTF2IP4 TAGLN3
ISLR2 MEAF6 PCDH19 BCL9 HMGN2P15 RP11-385J1.3 SEMA6A MTMR4 FAXC COCH NAGK PNMA1 VASH2 BASP1 MPPED1 DNAAF9 LRRN3 ZNF711 CTD-3018O17.5 VANGL2 KLF7 PTPRO CTNND2 HMGCR RBFOX1
PTCH1 RNF112 BRINP2 POU6F2 CEP15 MAPRE2 SEPTIN6 PLCH1 PAX6 NUDT11 MAPK10 ZC2HC1A CTB-167G5.7 RP11-12L8.2 SOBP ASXL3 JAKMIP2 RALGPS1 MATCAP1 ASTN1 GTF2IP1 MARCKSL1 PRPH DCX STX7
ATP9A FAM238A LSM11 MEX3A CASTOR3P MTNR1A VSTM2L CYP4X1 NOVA1 ZSWIM5 SSBP3 ONECUT2 GRM3 FGF9 TMEM151B PJA1 AC108448.2 MSANTD3-TMEFF1 UNC13A RUNDC3B RP11-486O13.5 LRRC55 CDK5R1 POU4F3 HMGB3
TEKT1 LGI2 GNG3 SLC7A3 CADM3 KLHL1 ST8SIA2 DYNC1I2 H2BW2 GABBR2 MAGED4B LUC7L NXF2B TRH HNRNPA1 TRO MTUS2 ZNF512 TLE4 L1CAM PPP1R1C APBB3 POGZ ZKSCAN2 FOXN4
RAB6D RBFOX3 ABAT TSPYL4 ZNF528 CLVS2 PEG3 CELF4 TOX ARK2C SLC25A14 ADAM11 NHLH2 KIDINS220 VSTM2B RBM4B SMIM17 UPF3A SYT7 ATP6V1G2 BNIP3P9 LYSMD4 RP11-293D9.2 SMYD2 PBX2
SLC4A8 MARK1 HCN4 DPF1 ARGLU1 PARP6 RNF144A FAR2 TMEM132D RP11-420K14.2 CTC-278L1.1 IPMKP1 ZDHHC8BP MYT1L TRIM67 AGPAT4 TMTC2 HSPA12A TUBB2A TCEAL7 GPRASP3 GNAL SUGP2 ALPK3 ACAT2
